Organism: Mus musculus
Source: Enrichr library MGI Mammalian Phenotype Level 4 2024
Set type: genes associated with a phenotype
Resource: http://www.informatics.jax.org/

Genes (55):
- Lims1 (LIM and senescent cell antigen-like domains 1)
- Lhx1 (LIM homeobox protein 1)
- Arfrp1 (ARF related protein 1)
- Rab11a (RAB11A, member RAS oncogene family)
- Sdhaf2 (succinate dehydrogenase complex assembly factor 2)
- Fastkd5 (FAST kinase domains 5)
- Ska2 (spindle and kinetochore associated complex subunit 2)
- Ipo11 (importin 11)
- Exosc1 (exosome component 1)
- Paxip1 (PAX interacting (with transcription-activation domain) protein 1)
- Nars2 (asparaginyl-tRNA synthetase 2 (mitochondrial)(putative))
- Flcn (folliculin)
- Actr8 (ARP8 actin-related protein 8)
- Ylpm1 (YLP motif containing 1)
- Fgfr1 (fibroblast growth factor receptor 1)
- Glrx3 (glutaredoxin 3)
- Fktn (fukutin)
- Borcs6 (BLOC-1 related complex subunit 6)
- Hlcs (holocarboxylase synthetase (biotin- [propriony-Coenzyme A-carboxylase (ATP-hydrolysing)] ligase))
- Cenpo (centromere protein O)
- Cops5 (COP9 signalosome subunit 5)
- Clpx (caseinolytic mitochondrial matrix peptidase chaperone subunit)
- Htt (huntingtin)
- Tpk1 (thiamine pyrophosphokinase)
- Smad2 (SMAD family member 2)
- Hhex (hematopoietically expressed homeobox)
- Prmt1 (protein arginine N-methyltransferase 1)
- Ddx59 (DEAD box helicase 59)
- Nsd1 (nuclear receptor-binding SET-domain protein 1)
- Apc (APC, WNT signaling pathway regulator)
- Ndufs8 (NADH:ubiquinone oxidoreductase core subunit S8)
- Zic3 (zinc finger protein of the cerebellum 3)
- Washc4 (WASH complex subunit 4)
- Eomes (eomesodermin)
- Bmpr2 (bone morphogenetic protein receptor type 2)
- Mrpl22 (mitochondrial ribosomal protein L22)
- Ap2s1 (adaptor-related protein complex 2, sigma 1 subunit)
- Mrpl44 (mitochondrial ribosomal protein L44)
- Timm22 (translocase of inner mitochondrial membrane 22)
- Dsp (desmoplakin)
- Bcs1l (BCS1 homolog, ubiquinol-cytochrome c reductase complex chaperone)
- Mrps18c (mitochondrial ribosomal protein S18C)
- Fgfr2 (fibroblast growth factor receptor 2)
- Dab2 (disabled 2, mitogen-responsive phosphoprotein)
- Isca1 (iron-sulfur cluster assembly 1)
- Dolk (dolichol kinase)
- Mars2 (methionine-tRNA synthetase 2 (mitochondrial))
- Brca1 (breast cancer 1, early onset)
- Mettl3 (methyltransferase 3, N6-adenosine-methyltransferase complex catalytic subunit)
- Ext2 (exostosin glycosyltransferase 2)
- Vps41 (VPS41 HOPS complex subunit)
- Bptf (bromodomain PHD finger transcription factor)
- Ndufa9 (NADH:ubiquinone oxidoreductase subunit A9)
- Fgf4 (fibroblast growth factor 4)
- Mrpl3 (mitochondrial ribosomal protein L3)

Gene list: Abnormal Egg Cylinder Morphology MP:0003085
